positive regulation of platelet-derived growth factor receptor signaling pathway
Gallus gallus, Gene Ontology annotations

Any process that increases the frequency, rate or extent of the platelet-derived growth factor receptor signaling pathway.

Identifier: GO:0010641
Synonyms: positive regulation of platelet-derived growth factor receptor signalling pathway
Parent terms: is a positive regulation of signal transduction; is a regulation of platelet-derived growth factor receptor signaling pathway
Regulates: positively regulates platelet-derived growth factor receptor signaling pathway
Child terms with annotated genes: positive regulation of platelet-derived growth factor receptor-beta signaling pathway (2)
Aspect: biological process
Evidence codes: IEA electronic annotation

Genes annotated directly (3):
- F3 (coagulation factor III, tissue factor): involved in, IEA
- IL1RL2 (interleukin 1 receptor like 2): involved in, IEA
- F7 (coagulation factor VII): involved in, IEA

Further genes annotated to more specific terms (2):
- HIP1 (huntingtin interacting protein 1)
- HIP1R (huntingtin interacting protein 1 related)
